intracellularly cAMP-activated cation channel activity
Xenopus tropicalis, Gene Ontology annotations

Enables the transmembrane transfer of a cation by a channel that opens when intracellular cAMP has been bound by the channel complex or one of its constituent parts.

Identifier: GO:0005222
Synonyms: intracellular 3',5' cAMP activated cation channel activity; intracellular 3',5'-cAMP activated cation channel activity; intracellular adenosine 3',5'-cyclophosphate activated cation channel activity; intracellular cAMP activated cation channel activity; intracellular cAMP-activated cation channel activity; intracellular cyclic AMP activated cation channel activity
Parent terms: is a intracellularly cyclic nucleotide-activated monoatomic cation channel activity
Aspect: molecular function
Evidence codes: IBA biological aspect of ancestor

Genes annotated directly: enables, IBA (6):
cnga1, cnga2, cnga3, cnga4, cngb1, cngb3
